thyroid hormone transport
Sus scrofa, Gene Ontology annotations

The directed movement of thyroid hormone into, out of or within a cell, or between cells, by means of some agent such as a transporter or pore.

Identifier: GO:0070327
Parent terms: is a hormone transport
Aspect: biological process
Evidence codes: IBA biological aspect of ancestor; IEA electronic annotation

Genes annotated directly (2):
- SLC16A2 (solute carrier family 16 member 2): involved in, IBA; IEA
- SLC16A10 (solute carrier family 16 member 10): involved in, IBA; IEA

Genes annotated directly: involved in, IEA (6):
SERPINA7, SLC17A4, SLC7A8, SLCO1C1, SLCO4A1, TUBB1
